Set: Human gammaherpesvirus 4 BFRF1 protein (gene: BFRF1)
Species: Homo sapiens
Database: Enrichr library Virus-Host PPI P-HIPSTer 2020
Set type: human proteins that interact, or are predicted to interact, with a virus or viral protein
Resource: http://phipster.org/

Genes (14):
YWHAE, VCAM1, STAT1, HSP90AA1, SRC, GRB2, YWHAH, YWHAZ, YWHAG, FN1, YWHAB, SFN, YWHAQ, SQSTM1
